Cockayne syndrome
Mus musculus, Rat Genome Database disease ontology annotations

A syndrome that is characterized by an abnormally small head size (microcephaly), a failure to gain weight and grow at the expected rate (failure to thrive) leading to very short stature, and delayed development.

Identifier: DOID:2962
Synonyms: Cockayne's syndrome; Dwarfism-Retinal Atrophy-Deafness Syndrome; Neill-Dingwall syndrome; Progeria Like Syndrome; Progeria-Like Syndromes; progeroid nanism
Parent terms: is a autosomal recessive disease; is a syndrome; is a Nervous System Heredodegenerative Disorders; is a Multiple Abnormalities; is a Dwarfism
Child terms with annotated genes: XFE progeroid syndrome (2); Cockayne syndrome A (1); Cockayne syndrome B (1); cerebrooculofacioskeletal syndrome (4)
Evidence codes: IAGP association of genotype and phenotype; IEP expression pattern; IGI genetic interaction; IMP mutant phenotype; ISO sequence orthology

Genes annotated directly (10):
- Ercc5 (excision repair cross-complementing rodent repair deficiency, complementation group 5): IMP PMID:15082767
- Ercc3 (excision repair cross-complementing rodent repair deficiency, complementation group 3): IGI PMID:19114557; ISO from ClinVar PMID:16199547
- Ercc2 (excision repair cross-complementing rodent repair deficiency, complementation group 2): IMP PMID:16904611
- Igf1 (insulin-like growth factor 1): IEP PMID:17326724
- Xpa (xeroderma pigmentosum, complementation group A): IGI PMID:19114557
- Ercc6 (excision repair cross-complementing rodent repair deficiency, complementation group 6): IAGP from MouseDO; ISO from CTD PMID:10739753; ISO from ClinVar PMID:18414213; 3 more
- Ercc8 (excision repaiross-complementing rodent repair deficiency, complementation group 8): IAGP from MouseDO; ISO from ClinVar PMID:14661080; ISO PMID:19894250; 3 more
- Ercc4 (excision repair cross-complementing rodent repair deficiency, complementation group 4): ISO from ClinVar PMID:15159313; ISO from ClinVar PMID:16199547
- Ghr (growth hormone receptor): IEP PMID:17326724
- Ercc1 (excision repair cross-complementing rodent repair deficiency, complementation group 1): ISO from ClinVar PMID:23623389
